# Hyaluronan uptake and degradation

Organism: Homo sapiens
Source: Harmonizome dataset Reactome Pathways 2014
Set type: pathway

Genes (12):
- CD44 (CD44 molecule (IN blood group))
- CHP1 (calcineurin like EF-hand protein 1)
- GUSB (glucuronidase beta)
- HEXA (hexosaminidase subunit alpha)
- HEXB (hexosaminidase subunit beta)
- HMMR (hyaluronan mediated motility receptor)
- HYAL1 (hyaluronidase 1)
- HYAL2 (hyaluronidase 2)
- HYAL3 (hyaluronidase 3)
- LYVE1 (lymphatic vessel endothelial hyaluronan receptor 1)
- SLC9A1 (solute carrier family 9 member A1)
- STAB2 (stabilin 2)

Link: http://www.reactome.org/PathwayBrowser/#/R-HSA-2160916
